PRKY (Homo sapiens): relations recorded in curated interaction databases

PRKY interacts with HSP90AB1 (IntAct) [PMID 22939624]; MAPK14 (IntAct) [PMID 28514442]; MAPKAPK3 (IntAct) [PMID 28514442].